microRNA: rno-miR-26a
Species: Mus musculus
Database: miRecords validated targets

Validated targets (1):
- Map2 (microtubule-associated protein 2): PMID 17592044
